# abnormality of the frontal hairline

Organism: Homo sapiens
Source: Harmonizome dataset HPO Gene-Disease Associations
Set type: phenotype
Association: gene-phenotype associations by mapping disease genes to disease phenotypes
Measurement: association by data aggregation

An anomaly in the placement or shape of the hairline (trichion) on the forehead, that is, the border between skin on the forehead that has head hair and that does not. (Human Phenotype Ontology, HP_0000599)

Genes (51):
ABCC9 ALX3 ANKRD11 ARX ASXL1 CREBBP DOCK6 DOCK7 EFNB1 FGD1 FGFR2 FGFR3 FRAS1 FREM2 GRIP1 HDAC8 HSPG2 KCNJ8 LETM1 LIG4 LRP2 LRPPRC MAN2B1 MID1 NBN
NELFA NIPBL NOTCH2 NSD1 NSD2 NSUN2 PEPD POLR1C POLR1D RAB18 RAB3GAP2 RAD21 SLC12A6 SMARCA2 SMC1A SMC3 SOS1 TBC1D20 TCF12 TCOF1 TECPR2 THOC6 TMCO1 TWIST1 VPS13B
ZC4H2

Link: http://compbio.charite.de/hpoweb/showterm?id=HP:0000599
